Organism: Rattus norvegicus
Source: miEAA, miRTarBase mature

microRNAs (3):
rno-miR-290, rno-miR-543-5p, rno-miR-26b-5p

microRNA set: Akap6
